GO term: isoleucyl-tRNA aminoacylation
Species: Xenopus laevis
Database: Gene Ontology annotations
Description: The process of coupling isoleucine to isoleucyl-tRNA, catalyzed by isoleucyl-tRNA synthetase. The isoleucyl-tRNA synthetase is a class-I synthetase. The activated amino acid is transferred to the 2'-OH group of a isoleucine-accetping tRNA. The 2'-O-aminoacyl-tRNA will ultimately migrate to the 3' position via transesterification.
Identifier: GO:0006428
Parent terms: is a tRNA aminoacylation for protein translation
Aspect: biological process
Evidence codes: IEA electronic annotation

Genes annotated directly (3):
- iars1.S (isoleucyl-tRNA synthetase 1 S homeolog): acts upstream of or within, IEA
- iars2.L (isoleucyl-tRNA synthetase 2, mitochondrial L homeolog): acts upstream of or within, IEA
- iars1.L (isoleucyl-tRNA synthetase 1 L homeolog): acts upstream of or within, IEA
